Organism: Mus musculus
Source: miEAA, miRTarBase mature

microRNAs (6):
mmu-miR-1896, mmu-miR-1195, mmu-miR-298-5p, mmu-miR-3089-5p, mmu-miR-709, mmu-miR-1199-5p

microRNA set: Dzip1l
